Organism: Homo sapiens
Source: miEAA, miRWalk GO mature

microRNAs (32):
- hsa-let-7e-5p
- hsa-miR-100-5p
- hsa-miR-103a-3p
- hsa-miR-106b-5p
- hsa-miR-124-3p
- hsa-miR-128-3p
- hsa-miR-15a-5p
- hsa-miR-15b-5p
- hsa-miR-16-5p
- hsa-miR-181b-5p
- hsa-miR-192-5p
- hsa-miR-193b-3p
- hsa-miR-20a-5p
- hsa-miR-21-5p
- hsa-miR-221-3p
- hsa-miR-26b-5p
- hsa-miR-324-3p
- hsa-miR-326
- hsa-miR-331-3p
- hsa-miR-346
- hsa-miR-423-3p
- hsa-miR-484
- hsa-miR-505-3p
- hsa-miR-615-3p
- hsa-miR-671-5p
- hsa-miR-7-5p
- hsa-miR-766-3p
- hsa-miR-877-3p
- hsa-miR-92a-3p
- hsa-miR-93-5p
- hsa-miR-941
- hsa-miR-96-5p

microRNA set: GO0003691 double stranded telomeric dna binding
